regulation of lipoprotein metabolic process
Homo sapiens, Harmonizome dataset GO Biological Process Annotations 2023

Any process that modulates the frequency, rate or extent of the chemical reactions and pathways involving lipoproteins, any conjugated, water-soluble protein in which the nonprotein group consists of a lipid or lipids. (Gene Ontology, GO_0050746)

Link: http://amigo.geneontology.org/amigo/term/GO_0050746
Set type: biological process
Association: gene-biological process associations from curated gene annotations
Measurement: association by literature curation

Genes (8):
- ANGPTL8 (angiopoietin like 8)
- ATG101 (autophagy related 101)
- ATG13 (autophagy related 13)
- ITGAV (integrin subunit alpha V)
- ITGB3 (integrin subunit beta 3)
- RABL3 (RAB, member of RAS oncogene family like 3)
- RB1CC1 (RB1 inducible coiled-coil 1)
- ULK1 (unc-51 like autophagy activating kinase 1)
